Organism: Homo sapiens
Source: miEAA, NPInter mature

microRNAs (7):
- hsa-miR-760
- hsa-miR-410-3p
- hsa-miR-346
- hsa-miR-328-3p
- hsa-miR-133b
- hsa-miR-340-5p
- hsa-miR-212-5p

microRNA set: NONHSAG024807
